Gene list: Abnormality of the diencephalon (HP:0010662)
Species: Homo sapiens
Database: Enrichr library Human Phenotype Ontology
Set type: genes associated with a phenotype
Resource: http://www.human-phenotype-ontology.org/

Genes (15):
BAZ1B CLIP2 ELN GLI3 GTF2I GTF2IRD1 LEPR LIMK1 NDP OFD1 PTCH1 RFC2 SCP2 SOX2 TBL2
